Organism: Saccharomyces cerevisiae S288C
Source: Alliance of Genome Resources disease annotations
Evidence codes: IEA electronic annotation

Associated genes (4):
- SME1 (mRNA splicing protein SME1): marker via orthology, IEA based on SNRPE (Hsa)
- SRO7 (Rab GTPase-binding protein SRO7): implicated via orthology, IEA based on l(2)gl (Dme)
- SRO77 (putative Rab GTPase-binding protein SRO77): implicated via orthology, IEA based on l(2)gl (Dme)
- YNK1 (nucleoside diphosphate kinase): implicated via orthology, IEA based on NME1 (Hsa)

Disease: neuroblastoma
An autonomic nervous system neoplasm that derives from immature nerve cells.
Identifier: DOID:769
Synonyms: neuroblastomas
Parent terms: is a autonomic nervous system neoplasm; is a Primitive Peripheral Neuroectodermal Tumors; is a Neuroblastic Tumor
